neurodevelopmental disorder with motor and language delay, ocular defects, and brain abnormalities
Drosophila melanogaster, Alliance of Genome Resources disease annotations

An autosomal recessive intellectual developmental disorder that is characterized by the onset of features in infancy or early childhood and that has material basis in homozygous or compound heterozygous mutation in the INTS11 gene on chromosome 1p36.

Identifier: DOID:0081387
Synonyms: NEDMLOB
Parent terms: is a autosomal recessive intellectual developmental disorder
Evidence codes: IEA electronic annotation

Associated genes (1):
- IntS11 (Integrator 11): implicated, CEC (PBac{UAS-IntS11.Ile553Glu.HA}unspecified) PMID:37054711; CEC (PBac{UAS-IntS11.Val517Met.HA}unspecified) PMID:37054711; CEC (PBac{UAS-IntS11.Leu138Phe.HA}unspecified) PMID:37054711; 4 more | implicated via orthology, IEA based on INTS11 (Hsa)
